increased renal plasma flow rate
Mus musculus, Mouse Genome Informatics, Mammalian Phenotype annotations of single-gene genotypes

greater than the normal volume of plasma passing through the kidney per unit time

Identifier: MP:0005525
Parent terms: is a abnormal renal plasma flow rate

Genes whose perturbation gives this phenotype (4):
- Agt (angiotensinogen): Agt<tm1Unc>/Agt<+> PMID:7708716
- Col2a1 (collagen, type II, alpha 1): Col2a1<tm1Prc>/Col2a1<tm1Prc> PMID:7590256
- Cybb (cytochrome b-245, beta polypeptide): Cybb<tm1Din>/Y PMID:14718366
- Ptger3 (prostaglandin E receptor 3 (subtype EP3)): Ptger3<tm1Cof>/Ptger3<tm1Cof> PMID:11123248
